Organism: Drosophila melanogaster
Source: TFLink, small-scale evidence

Targets (1):
- CG13196 (uncharacterized protein): experimental interaction detection [REDfly]; PMID 17652079, 20965965

Transcription factor: Dys (Dystrophin)
